Benign Neoplasm Of Brain, Unspecified
Homo sapiens, Harmonizome dataset DisGeNET Gene-Disease Associations

Link: https://www.disgenet.org/browser/0/1/0/C0496899
Set type: disease
Association: gene-disease associations curated from genetic association studies
Measurement: genetic association by data aggregation from genome-wide association and other genetic association studies

Genes (39):
ALK AMOT CCND1 CDK4 CDKN2A CYP2C9 DAPK1 DLL1 DMBT1 DTX2 EML4 FGF2 FJX1 HES5 HRAS IL2 IQGAP1 IQGAP2 ITGB2 MGMT NF2 NRARP PCNA PON1 PTCH1
PTEN RELA S100B SIRT1 SMO SMS SOD2 SOX2 SPP1 TGFBR2 TGM2 TP53 VEGFA YAP1
